# autosomal recessive nonsyndromic deafness 123

Organism: Rattus norvegicus
Source: Alliance of Genome Resources disease annotations
Evidence codes: IEA electronic annotation

An autosomal recessive nonsyndromic deafness characterized by bilateral severe to profound hearing impairment with onset as early as the first decade of life that has material basis in homozygous mutation in the STX4 gene on chromosome 16p11.

Associated genes (1):
- Stx4 (syntaxin 4): implicated via orthology, IEA based on STX4 (Hsa)

Identifier: DOID:0070670
Synonyms: DFNB123
Parent terms: is a autosomal recessive nonsyndromic deafness
